# preribosome, large subunit precursor

Organism: Xenopus laevis
Source: Gene Ontology annotations
Aspect: cellular component
Evidence codes: IEA electronic annotation; ISS sequence or structural similarity

A preribosomal complex consisting of 27SA, 27SB, and/or 7S pre-rRNA, 5S rRNA, ribosomal proteins including late-associating large subunit proteins, and associated proteins; a precursor of the eukaryotic cytoplasmic large ribosomal subunit.

Genes annotated directly (1):
- pes1.S (pescadillo ribosomal biogenesis factor 1 S homeolog): part of, ISS; IEA

Genes annotated directly: part of, IEA (4):
- bop1.L (BOP1 ribosomal biogenesis factor L homeolog)
- bop1.S (BOP1 ribosomal biogenesis factor S homeolog)
- pes1.L (pescadillo ribosomal biogenesis factor 1 L homeolog)
- wdr12.S (WD repeat domain 12 S homeolog)

Identifier: GO:0030687
Parent terms: is a preribosome
